Organism: Homo sapiens
Source: MSigDB 2026.2.Hs, GO biological process

Members (126):
- SULF2 (sulfatase 2)
- OSR1 (odd-skipped related transcription factor 1)
- COL3A1 (collagen type III alpha 1 chain)
- RUNX3 (RUNX family transcription factor 3)
- OGN (osteoglycin)
- SNAI2 (snail family transcriptional repressor 2)
- CHADL (chondroadherin like)
- HES5 (hes family bHLH transcription factor 5)
- RUNX2 (RUNX family transcription factor 2)
- GDF6 (growth differentiation factor 6)
- IL17F (interleukin 17F)
- ACVRL1 (activin A receptor like type 1)
- AGRN (agrin)
- CD44 (CD44 molecule (IN blood group))
- BMP4 (bone morphogenetic protein 4)
- SLC26A2 (solute carrier family 26 member 2)
- SNORC (secondary ossification center associated regulator of chondrocyte maturation)
- NR5A2 (nuclear receptor subfamily 5 group A member 2)
- PKDCC (protein kinase domain containing, cytoplasmic)
- WNT2B (Wnt family member 2B)
- TIMP1 (TIMP metallopeptidase inhibitor 1)
- SLC39A14 (solute carrier family 39 member 14)
- HYAL2 (hyaluronidase 2)
- EVC (EvC ciliary complex subunit 1)
- GDF2 (growth differentiation factor 2)
- HMGA2 (high mobility group AT-hook 2)
- TRPS1 (transcriptional repressor GATA binding 1)
- GDF5 (growth differentiation factor 5)
- MBOAT2 (membrane bound glycerophospholipid O-acyltransferase 2)
- PRKG2 (protein kinase cGMP-dependent 2)
- TGFB1 (transforming growth factor beta 1)
- TAPT1 (transmembrane anterior posterior transformation 1)
- SIX2 (SIX homeobox 2)
- FGFR3 (fibroblast growth factor receptor 3)
- RB1 (RB transcriptional corepressor 1)
- GATA3 (GATA binding protein 3)
- GREM1 (gremlin 1, DAN family BMP antagonist)
- BMP1 (bone morphogenetic protein 1)
- ZBTB16 (zinc finger and BTB domain containing 16)
- EIF2AK3 (eukaryotic translation initiation factor 2 alpha kinase 3)
- DDRGK1 (DDRGK domain containing 1)
- SULF1 (sulfatase 1)
- WNT5B (Wnt family member 5B)
- NPR2 (natriuretic peptide receptor 2)
- BMP6 (bone morphogenetic protein 6)
- RFLNA (refilin A)
- TRIP11 (thyroid hormone receptor interactor 11)
- PKD1 (polycystin 1, transient receptor potential channel interacting)
- ADAMTS7 (ADAM metallopeptidase with thrombospondin type 1 motif 7)
- CCN3 (cellular communication network factor 3)
- DAG1 (dystroglycan 1)
- CTDSPL2 (CTD small phosphatase like 2)
- SOX5 (SRY-box transcription factor 5)
- IHH (Indian hedgehog signaling molecule)
- TGFBI (transforming growth factor beta induced)
- COL2A1 (collagen type II alpha 1 chain)
- NFIA (nuclear factor I A)
- BMPR1A (bone morphogenetic protein receptor type 1A)
- LUM (lumican)
- NKX3-2 (NK3 homeobox 2)
- ADAMTS12 (ADAM metallopeptidase with thrombospondin type 1 motif 12)
- EFEMP1 (EGF-like fibulin extracellular matrix protein 1)
- SNX19 (sorting nexin 19)
- MGP (matrix Gla protein)
- WNT7A (Wnt family member 7A)
- AMELX (amelogenin X-linked)
- ATF2 (activating transcription factor 2)
- NPPC (natriuretic peptide C)
- CHI3L1 (chitinase 3 like 1)
- CER1 (cerberus 1, DAN family BMP antagonist)
- HYAL1 (hyaluronidase 1)
- WNT9A (Wnt family member 9A)
- ADGRG6 (adhesion G protein-coupled receptor G6)
- PTH (parathyroid hormone)
- WNT11 (Wnt family member 11)
- SMAD3 (SMAD family member 3)
- OPTC (opticin)
- RARG (retinoic acid receptor gamma)
- SOX6 (SRY-box transcription factor 6)
- CREB3L2 (cAMP responsive element binding protein 3 like 2)
- STC1 (stanniocalcin 1)
- TGFBR2 (transforming growth factor beta receptor 2)
- ATP7A (ATPase copper transporting alpha)
- WNT10B (Wnt family member 10B)
- LEP (leptin)
- TGFBR1 (transforming growth factor beta receptor 1)
- CCN4 (cellular communication network factor 4)
- MEF2C (myocyte enhancer factor 2C)
- PTGER1 (prostaglandin E receptor 1)
- SMAD7 (SMAD family member 7)
- WNT7B (Wnt family member 7B)
- HYAL3 (hyaluronidase 3)
- ZNF219 (zinc finger protein 219)
- HOXA11 (homeobox A11)
- LOXL2 (lysyl oxidase like 2)
- OSR2 (odd-skipped related transciption factor 2)
- BMPR1B (bone morphogenetic protein receptor type 1B)
- COL11A2 (collagen type XI alpha 2 chain)
- EPYC (epiphycan)
- SCX (scleraxis bHLH transcription factor)
- BMPR2 (bone morphogenetic protein receptor type 2)
- PTHLH (parathyroid hormone like hormone)
- OTOR (otoraplin)
- FGF2 (fibroblast growth factor 2)
- NFATC2 (nuclear factor of activated T cells 2)
- TSKU (tsukushi, small leucine rich proteoglycan)
- TRPV4 (transient receptor potential cation channel subfamily V member 4)
- GHR (growth hormone receptor)
- POR (cytochrome p450 oxidoreductase)
- MIR21 (microRNA 21)
- ITGB8 (integrin subunit beta 8)
- GPLD1 (glycosylphosphatidylinositol specific phospholipase D1)
- BMP2 (bone morphogenetic protein 2)
- BMP10 (bone morphogenetic protein 10)
- FGF4 (fibroblast growth factor 4)
- MDK (midkine)
- SCIN (scinderin)
- MUSTN1 (musculoskeletal, embryonic nuclear protein 1)
- HOXD3 (homeobox D3)
- NFIB (nuclear factor I B)
- GHRL (ghrelin and obestatin prepropeptide)
- PTPN11 (protein tyrosine phosphatase non-receptor type 11)
- RFLNB (refilin B)
- SOX9 (SRY-box transcription factor 9)
- RUNX1 (RUNX family transcription factor 1)
- KAT2A (lysine acetyltransferase 2A)

Gene set: GOBP_CARTILAGE_DEVELOPMENT
cartilage development
Exact source: GO:0051216
